# ChIP_ZFP42_18358816

Organism: Homo sapiens
Source: Harmonizome dataset ESCAPE Omics Signatures of Genes and Proteins for Stem Cells
Set type: PubMedID
Association: gene-PubMedID associations by PubMedID of publication reporting gene signature
Measurement: association by data aggregation

Genes (1375):
AARS1, AASDHPPT, ABCE1, ABCG2, ABHD14A, ABHD17C, ACADM, ACADS, ACADSB, ACAT2, ACD, ACKR4, ACO2, ACP6, ACTG1, ACTR6, ACYP2, ADAMTS4, ADAR, ADGRA2, ADHFE1, ADO, ADPRH, ADRB2, ADSL,
AFG1L, AFMID, AGPAT1, AHCTF1, AHCYL2, AHI1, AIMP2, AJM1, AKAP19, AKAP3, AKAP8, AKAP8L, AKR1B1, AKT1S1, ALDH2, ALDH3A2, ALG3, ALG8, ALG9, ALKBH3, ALKBH8, AMDHD2, AMFR, AMMECR1L, AMZ2,
ANAPC10, ANGEL2, ANKMY2, ANKRD13C, ANKRD16, ANKRD37, ANKRD39, ANKRD52, ANP32A, ANP32B, AOX1, AP2B1, AP2M1, AP3D1, AP4M1, APC, APIP, APOA2, APOBEC1, APOBEC3B, APOC1, AQP3, AQP9, ARF4, ARF6,
ARHGAP12, ARHGEF7, ARIH2, ARL2, ARL5C, ARL6, ARMC5, ARMC6, ARMC8, ARMCX2, ASH2L, ASS1, ATAT1, ATF3, ATF4, ATG4D, ATG7, ATP1B1, ATP2C1, ATP5F1B, ATP5IF1, ATP5MC1, ATP5ME, ATP5MG, ATP6V0B,
ATP6V0C, ATP8A1, ATP9A, ATPAF1, ATRAID, ATXN7, AURKA, AVPI1, AVPR1B, B3GALT4, B3GALT6, B3GNT2, B4GALNT1, B4GALT2, B4GALT3, B9D1, BABAM2, BAIAP2, BANP, BASP1, BAX, BCAM, BCAR1, BCAS2, BCAT2,
BCCIP, BCKDHA, BCL2A1, BIVM, BLZF1, BMERB1, BOK, BPGM, BRAT1, BRD2, BRD8, BRSK1, BSCL2, BTN2A2, BZW2, C12orf43, C12orf60, C17orf75, C20orf96, C2CD2L, C2CD5, C2orf76, C5orf15, CA5A, CAD,
CADPS2, CALB2, CALCOCO2, CAMK2N1, CAMLG, CAPN2, CATSPERG, CBX3, CBX5, CCAR1, CCDC116, CCDC12, CCDC124, CCDC125, CCDC77, CCDC97, CCHCR1, CCNL1, CCNQ, CCNT2, CCR4, CCT6A, CCT6B, CD1D, CD2BP2,
CD37, CD3E, CD68, CD80, CDC14B, CDC23, CDC45, CDK4, CDK5RAP2, CDKL3, CDS2, CEBPZ, CENPL, CENPP, CEP15, CEP20, CEP95, CETN3, CFAP68, CGAS, CHCHD1, CHRNE, CILK1, CIRBP, CKB,
CLK1, CLK2, CLK4, CLPB, CLTA, CMTM1, CNOT6, CNTD1, COA3, COA4, COA7, COG4, COG8, COL1A2, COL4A2, COMMD4, COMMD9, COPA, COPS2, COPS3, COPS5, COPS6, COQ6, CORO2B, CORO7,
COX20, CPEB4, CPSF4L, CR1L, CRADD, CRAT, CREG1, CREG2, CRIPTO, CRKL, CRLS1, CRPPA, CRYL1, CSNK1A1, CSTF1, CSTF3, CTBP2, CTC1, CUEDC2, CUL7, CUX1, CWF19L2, CYB561A3, CYB561D2, CYB5R5,
CYP27B1, CYP4F3, DACT2, DAG1, DALRD3, DARS2, DAXX, DBI, DBR1, DBT, DCAF10, DCTN6, DCUN1D5, DDR2, DDX17, DDX19B, DDX25, DDX3Y, DDX5, DDX54, DEAF1, DEDD, DEPTOR, DESI2, DGKA,
DHDH, DHPS, DHX15, DHX35, DIDO1, DKK3, DLEU7, DLGAP5, DLL1, DNAI7, DNAJA3, DNAJB5, DNAJC1, DNAJC15, DNAJC22, DNAJC5, DNAJC7, DNAJC8, DOCK4, DOHH, DOLK, DONSON, DPAGT1, DPH3, DPM1,
DRC8, DRC9, DSN1, DTD2, DTL, DTX3L, DUS3L, DUSP12, DUSP3, DYNC2H1, DYNC2I2, E2F3, E2F4, EAPP, ECE2, ECEL1, ECH1, EEF1A1, EEF1B2, EFHD2, EFS, EID1, EIF1AX, EIF2B4, EIF3A,
EIF3B, EIF4A1, EIF4A2, EIF4G2, EIF5, EIPR1, ELAVL2, ELK4, EMC10, EMG1, EMILIN1, EMP2, ENAH, ENKD1, ENO1, ENSA, ENTPD6, EPAS1, EPC1, EPHA4, EPHX3, ERAL1, ERCC1, ERH, ETFRF1,
ETS1, ETV1, ETV4, ETV5, EVC, EVC2, EVX1, EWSR1, EXOC3L1, EXOSC1, EXOSC2, EXOSC3, EXOSC5, EYA1, FAAP24, FADS2, FAHD1, FAM117A, FAM161A, FAM161B, FAM162A, FAM174C, FAM219B, FAM53C, FANCL,
FARSA, FASTKD2, FASTKD4, FBH1, FBXL19, FBXL22, FBXL9P, FBXO16, FBXO2, FBXO36, FBXO38, FBXO44, FBXO6, FBXO9, FDXACB1, FEM1A, FEM1C, FGB, FIRRM, FLNB, FMC1, FNBP4, FOLR1, FOXE1, FPGS,
FRS2, FRS3, FSAF1, FTL, FTSJ3, FYCO1, FYRD1, FZD7, FZR1, G2E3, G3BP2, GAA, GABPB2, GAD1, GAD2, GALK2, GART, GBF1, GCK, GCNT2, GDF3, GEMIN6, GET3, GGA2, GGA3,
GGT5, GID8, GLB1, GLIS3, GLOD4, GLYR1, GNA11, GNA13, GNAI3, GNAS, GNB1L, GNG3, GNL3L, GNPAT, GPA33, GPATCH4, GPBP1L1, GPD1L, GPR152, GPR176, GPR180, GPS1, GRIA2, GRIK5, GRPEL1,
GRSF1, GRWD1, GSG1, GSTA4, GSTO2, GSTT2, GTF2F1, GTF2F2, GTF3C2, GTF3C6, GTPBP10, H1-1, H1-2, H1-3, H2AC1, H2AC14, H2AC25, H2AC7, H2AC8, H2AJ, H2BC1, H2BC13, H2BC14, H2BC15, H2BC27P,
H2BC3, H2BC8, H2BC9, H3C1, H3C10, H3C3, H3C4, H3C6, H3C7, H3C8, H4C1, H4C11, H4C12, H4C16, H4C6, H4C8, HADHA, HADHB, HAGH, HAP1, HCFC1, HCN3, HDGF, HDHD2, HDIP1,
HDLBP, HELB, HEMK2, HEPACAM2, HES1, HES5, HEXIM1, HEXIM2, HIBCH, HIC2, HIF1AN, HINT2, HINT3, HIPK1, HIRA, HMBOX1, HMGA2, HMGB2, HMMR, HNRNPA1, HNRNPA2B1, HNRNPH1, HNRNPM, HNRNPU, HOXA1,
HOXA2, HOXA7, HOXB5, HOXB6, HOXD11, HOXD12, HOXD13, HOXD4, HOXD8, HRH3, HSPA4, HSPA9, HSPB1, HSPBP1, HTR5BP, HYAL1, HYAL2, HYPK, IDUA, IFIT2, IFITM2, IFITM5, IFNGR2, IFT80, IGDCC3,
IGFLR1, IGSF8, IK, IKZF5, IL17B, IL25, IL36R, IMP4, INA, INAVA, ING4, INSIG1, INTS3, INTS5, INTS7, INTS9, IP6K1, IPO9, IPPK, IQCE, ISCU, IST1, ITFG1, ITM2B, IVD,
JAKMIP1, JAM2, JMJD8, KARS1, KBTBD3, KCNA5, KCND2, KCNJ14, KCTD11, KCTD3, KDM3A, KDM6A, KIAA1328, KIAA2013, KIF11, KIF17, KIF1B, KIF20A, KIF21B, KIF26B, KIF5B, KIRREL3, KLC4, KLF16, KLF9,
KLK10, KMO, KPNA6, KRT86, L3MBTL2, LACTB2, LAMTOR2, LARS2, LCN2, LDHD, LEMD2, LENEP, LGTN, LIN37, LMAN2, LMLN, LMNTD2, LOC100505767, LOC102288414, LOC102723903, LPXN, LRRC2, LRRC27, LRRC41, LRRN2,
LRRN4CL, LRSAM1, LSM14A, LTAP1, LUC7L, LUC7L2, LURAP1L, LY6G6D, LY6G6E, LYRM2, MACROH2A2, MAN1A2, MAOA, MAP3K14, MAPK15, MARK2, MASTL, MATCAP1, MATR3, MC1R, MCL1, MCM4, MCM5, MCM7, MCMBP,
MDH1B, MED19, MED22, MED24, MED25, MED27, MEPCE, MESD, METAP2, METTL1, METTL17, METTL18, MEX3C, MFNG, MFSD8, MICOS13, MIF4GD, MIMS1, MIX23, MKKS, MKLN1, MKRN1, MLC1, MLF2, MLLT6,
MMP25, MMS19, MOAP1, MOG, MORF4L1, MOV10L1, MPDU1, MPHOSPH8, MPZL1, MRM3, MRPL1, MRPL15, MRPL17, MRPL2, MRPL24, MRPL33, MRPL37, MRPL40, MRPL43, MRPL46, MRPL47, MRPL48, MRPL50, MRPL51, MRPS11,
MRPS18A, MRPS18B, MRPS21, MRPS27, MRPS30, MRPS35, MRPS7, MRPS9, MRTO4, MS4A13, MSC, MSH6, MSX2, MTDH, MTF2, MTFR1, MTFR1L, MTMR2, MTO1, MTPAP, MTRF1, MTSS1, MVP, MYBPH, MYDGF,
MYG1, MYO1G, MYOZ1, MZT2A, NAA15, NAA16, NAGLU, NAMPT, NAP1L2, NARS1, NAT10, NAT14, NAXE, NCAPD2, NCOR1, NCSTN, NDC1, NDE1, NDRG3, NDUFA13, NDUFA2, NDUFA3, NDUFA6, NDUFA9, NDUFAF3,
NDUFAF7, NDUFB5, NDUFB8, NDUFC1, NDUFS1, NDUFS2, NDUFS7, NDUFS8, NEDD4L, NEIL2, NEK2, NEK8, NELFA, NELFCD, NENF, NET1, NEURL1, NEUROD2, NEUROG2, NFE2L2, NFYA, NFYC, NID2, NIP7, NIT1,
NKIRAS1, NKIRAS2, NKX3-2, NME7, NNAT, NOA1, NOLC1, NOP58, NOS1, NOTCH1, NPC2, NPHP1, NPM1, NPRL2, NPTX2, NR3C1, NRARP, NRTN, NSF, NSFL1C, NSL1, NT5M, NTN1, NUAK2, NUCB1,
NUCKS1, NUCLEOLIN, NUDCD2, NUDCD3, NUDT21, NUMA1, NUP188, NUP35, NUP50, NUSAP1, OARD1, OAS2, OCEL1, ODAD3, ODF2, OGFOD1, OIP5, ORC2, OSCAR, OVGP1, OXA1L, OXNAD1, OXT, P4HB, PACC1,
PAFAH1B2, PAGR1, PAK4, PANK4, PAQR9, PARD3, PARP11, PARP9, PATL1, PATZ1, PAX6, PBX1, PBX3, PCBP1, PCBP4, PCCB, PCDH17, PCDHA4, PCDHA5, PCDHB12, PCDHB13, PCDHB14, PCDHB17P, PCDHB18P, PCDHB2,
PCDHB3, PCDHB4, PCDHGA12, PCDHGA3, PCDHGA5, PCDHGA8, PCDHGA9, PCDHGB1, PCDHGB5, PCDHGB6, PCED1A, PCOLCE, PDCD2L, PDHX, PEBP1, PEF1, PELO, PER2, PERP, PEX12, PEX19, PFDN1, PFDN2, PFKFB2, PGAM1,
PGGT1B, PHB2, PHF12, PHF5A, PHF8, PHKB, PHPT1, PHYKPL, PIDD1, PIGL, PIGT, PIGU, PIGV, PITX3, PKIA, PKM, PLA2G15, PLA2G6, PLK4, PLOD1, PLPP7, PLRG1, PMF1, PMS2, PNN,
PNPLA2, PNRC2, POGLUT2, POLA1, POLD3, POLR1H, POLR2B, POMK, POT1, POU5F1, PPIH, PPIL2, PPM1G, PPM1J, PPP1R10, PPP1R11, PPP1R15B, PPP2R1A, PPP2R1B, PPP4R3A, PRCC, PRDM1, PRELID1, PRKAB1, PRKCSH,
PRKDC, PRR11, PRR14, PRRG4, PSENEN, PSMA3, PSMA6, PSMC5, PSMD1, PSMD8, PSMG1, PSMG3, PSPH, PSRC1, PTBP1, PTCD2, PTCH1, PTER, PTGES2, PTGFRN, PTMA, PTPA, PTPN18, PTPRS, PUF60,
PUM2, PUS3, PWWP2B, PYM1, PYROXD2, QARS, QKI, QTRT1, R3HDM1, RAB24, RAB25, RAB34, RAB5A, RAB6A, RABEPK, RABL6, RAD23A, RAD51B, RAD9B, RAF1, RAMP2, RANBP3, RANBP6, RAP2B, RASSF5,
RASSF7, RAVER1, RBAK, RBBP5, RBBP9, RBKS, RBM12B, RBM14, RBM3, RBM39, RBM4, RBM7, RBMX, RBSN, REST, RFNG, RFWD3, RGS14, RHBDD3, RHEB, RHOF, RHOV, RITA1, RLIM, RMND5B,
RNF121, RNF135, RNF168, RNF215, RNF32, RNF4, RNF5, RNMT, RNPC3, ROBO4, RPA2, RPAP1, RPF2, RPGR, RPL12, RPL13A, RPL15, RPL23A, RPL24, RPL28, RPL3, RPL35A, RPL36, RPL39, RPL4,
RPL5, RPL7A, RPLP2, RPS11, RPS14, RPS17, RPS18, RPS23, RPS27A, RPS6KA3, RPS9, RPTOR, RRM1, RRS1, RSPH1, RSPH9, RSU1, RTCA, RTN1, RTP4, RUFY3, RUNX1, S100A13, SAA3P, SACM1L,
SAR1B, SART3, SASH3, SATB1, SCAP, SCD5, SCGB3A1, SCML2, SCNM1, SCRT1, SCUBE1, SCYL3, SDF2, SDF4, SDHB, SEC23B, SEC23IP, SEC24A, SEC24C, SELENOH, SELENOS, SEPHS2, SESN2, SETD6, SF3B3,
SFMBT2, SFPQ, SFTPD, SFXN1, SFXN3, SGO2, SGPL1, SH3BP1, SH3TC1, SHISA2, SIL1, SKA2, SKOR1, SLC10A7, SLC11A2, SLC18A3, SLC19A2, SLC20A1, SLC25A20, SLC25A36, SLC30A10, SLC30A3, SLC35B1, SLC35E2B, SLC35F4,
SLC37A2, SLC38A4, SLC39A11, SLC44A1, SLC5A11, SLC5A6, SLC61A1, SLC6A15, SLFNL1, SLIRP, SLMAP, SLX4IP, SLX9, SMAD7, SMARCD2, SMC4, SMOC1, SNAI3, SNAPC3, SNAPC5, SNCG, SNRNP200, SNRPD1, SNTB2, SNX17,
SOCS3, SON, SOX17, SOX30, SP1, SP3, SP9, SPAG16, SPAG8, SPATA24, SPATS1, SPC24, SPINK4, SPRED1, SPRY2, SPSB1, SPTBN2, SRRM2, SRSF1, SRSF7, SSC5D, SSR2, ST8SIA3, STAG1, STK16,
STX11, STYXL2, SUGP2, SUGT1, SUMO2, SUN2, SUPT5H, SUPT6H, SURF1, SURF2, SURF6, SUSD2, SYCE1L, SYNJ2BP, SYNPO2L, TAF12, TAFA3, TANGO6, TARS1, TARS2, TBC1D17, TBL1XR1, TBXAS1, TCAM1P, TCEAL1,
TCEAL8, TCEANC, TCF19, TCF4, TCF7, TCIRG1, TCOF1, TCP11, TDRD6, TEPSIN, TERF2IP, TFAP2A, TFAP2C, TFAP4, TGDS, TGFBRAP1, TGIF1, TH, THAP12, TICRR, TIMM21, TIMM22, TIPE2, TK1, TLE3,
TLNRD1, TMCO1, TMEM109, TMEM126B, TMEM131, TMEM138, TMEM17, TMEM208, TMEM214, TMEM242, TMEM253, TMEM263, TMEM62, TMEM67, TMEM69, TMEM80, TMEM9, TMPRSS7, TMX2, TNFAIP8, TNFSF4, TOLLIP, TOMM40L, TOMM6, TOP2A,
TOPORS, TPGS1, TPGS2, TPRG1L, TRAPPC12, TRAPPC6B, TRIM35, TRIM39, TRIM8, TRIP12, TRIR, TRIT1, TRMO, TRMT61A, TRPV2, TRUB1, TSLIG2, TSNAX, TSPYL1, TSPYL4, TSR2, TSSK3, TSSK6, TTC27, TTC5,
TTLL12, TTLL6, TUB, TUBA3C, TUBAL3, TUBB, TUBB2A, TUBB3, TUBB4B, TULP2, TVP23B, TWNK, TXNDC15, TYW2, TYW5, U2AF1, U2AF1L4, U2SURP, UBALD2, UBAP2L, UBB, UBE2B, UBE2L3, UBE2Q1, UBL7,
UBN1, UBQLN4, UBR1, UBR7, UBTD1, UBTF, UCP2, UFC1, UFD1, UIMC1, UNC13A, UQCRB, UQCRH, USE1, USF1, USP11, USP21, USP29, USP38, VBP1, VMA22, VMAC, VPS16, VPS25, VPS29,
VPS35L, VPS50, VPS52, WARS2, WASF3, WASHC3, WBP11, WBP1L, WDR35, WNT11, WSB1, WWC2, XBP1, XPA, XPO1, XRCC5, YBX1, YDJC, YKT6, YME1L1, YOD1, YWHAE, ZAR1, ZBED4, ZBTB14,
ZBTB35, ZBTB37, ZBTB38, ZBTB40, ZBTB44, ZBTB6, ZC3HAV1, ZCCHC18, ZCCHC3, ZCCHC7, ZCWPW1, ZDHHC16, ZDHHC7, ZFP62, ZFP64, ZFP91, ZFX, ZFYVE26, ZKSCAN5, ZMAT2, ZMYND10, ZMYND8, ZNF143, ZNF146, ZNF189,
ZNF207, ZNF263, ZNF274, ZNF277, ZNF280B, ZNF3, ZNF346, ZNF394, ZNF423, ZNF445, ZNF451, ZNF574, ZNF616, ZNF639, ZNF689, ZNF704, ZNF740, ZNF764, ZNF799, ZNF830, ZNHIT3, ZPR1, ZSWIM1, ZWILCH, ZWINT

Study: PMID:18358816
